# regulation of cell death

Organism: Homo sapiens
Source: miEAA, miRPathDB GO Biological process mature

microRNAs (118):
- hsa-let-7c-5p
- hsa-let-7g-3p
- hsa-miR-1-3p
- hsa-miR-101-3p
- hsa-miR-106a-5p
- hsa-miR-1181
- hsa-miR-124-3p
- hsa-miR-125a-5p
- hsa-miR-125b-1-3p
- hsa-miR-125b-5p
- hsa-miR-126-3p
- hsa-miR-127-3p
- hsa-miR-128-3p
- hsa-miR-130a-3p
- hsa-miR-130b-3p
- hsa-miR-133a-3p
- hsa-miR-133b
- hsa-miR-135a-5p
- hsa-miR-138-5p
- hsa-miR-139-5p
- hsa-miR-140-5p
- hsa-miR-141-3p
- hsa-miR-145-5p
- hsa-miR-1469
- hsa-miR-146a-5p
- hsa-miR-1471
- hsa-miR-148a-3p
- hsa-miR-148b-3p
- hsa-miR-152-3p
- hsa-miR-153-3p
- hsa-miR-155-5p
- hsa-miR-15a-5p
- hsa-miR-15b-5p
- hsa-miR-16-5p
- hsa-miR-17-5p
- hsa-miR-181a-5p
- hsa-miR-181b-5p
- hsa-miR-182-5p
- hsa-miR-183-5p
- hsa-miR-184
- hsa-miR-185-5p
- hsa-miR-18a-5p
- hsa-miR-191-5p
- hsa-miR-193b-3p
- hsa-miR-195-5p
- hsa-miR-196b-3p
- hsa-miR-199a-3p
- hsa-miR-199a-5p
- hsa-miR-19a-3p
- hsa-miR-19b-3p
- hsa-miR-200a-3p
- hsa-miR-200b-3p
- hsa-miR-200c-3p
- hsa-miR-203a-3p
- hsa-miR-204-5p
- hsa-miR-205-5p
- hsa-miR-206
- hsa-miR-21-5p
- hsa-miR-210-3p
- hsa-miR-214-3p
- hsa-miR-218-5p
- hsa-miR-22-3p
- hsa-miR-221-3p
- hsa-miR-222-3p
- hsa-miR-223-3p
- hsa-miR-224-5p
- hsa-miR-23a-3p
- hsa-miR-23b-3p
- hsa-miR-24-3p
- hsa-miR-26a-5p
- hsa-miR-27a-3p
- hsa-miR-27a-5p
- hsa-miR-27b-3p
- hsa-miR-29a-3p
- hsa-miR-29b-3p
- hsa-miR-29c-3p
- hsa-miR-301a-5p
- hsa-miR-301b-3p
- hsa-miR-302a-5p
- hsa-miR-30a-3p
- hsa-miR-30c-5p
- hsa-miR-30e-3p
- hsa-miR-31-5p
- hsa-miR-3191-5p
- hsa-miR-33a-5p
- hsa-miR-34a-3p
- hsa-miR-34a-5p
- hsa-miR-34c-5p
- hsa-miR-3659
- hsa-miR-376c-3p
- hsa-miR-422a
- hsa-miR-423-5p
- hsa-miR-424-5p
- hsa-miR-4278
- hsa-miR-429
- hsa-miR-451a
- hsa-miR-4720-3p
- hsa-miR-495-3p
- hsa-miR-497-5p
- hsa-miR-5003-5p
- hsa-miR-503-3p
- hsa-miR-505-5p
- hsa-miR-518c-3p
- hsa-miR-543
- hsa-miR-624-3p
- hsa-miR-663a
- hsa-miR-6732-5p
- hsa-miR-6740-5p
- hsa-miR-6805-5p
- hsa-miR-708-5p
- hsa-miR-744-5p
- hsa-miR-9-3p
- hsa-miR-9-5p
- hsa-miR-92a-1-5p
- hsa-miR-92a-3p
- hsa-miR-935
- hsa-miR-96-5p
- hsa-miR-98-5p
